Organism: Mus musculus
Source: miEAA, GO Annotations indirect mature

microRNAs (20):
mmu-miR-3089-5p mmu-miR-1195 mmu-miR-362-5p mmu-miR-425-5p mmu-miR-3059-5p mmu-miR-670-5p mmu-miR-532-3p mmu-miR-338-3p mmu-miR-7a-1-3p mmu-miR-155-5p mmu-miR-298-5p mmu-miR-17-5p mmu-miR-483-5p mmu-miR-21a-3p mmu-miR-7a-2-3p mmu-miR-546 mmu-miR-541-5p mmu-miR-129-5p mmu-miR-709 mmu-miR-3971

microRNA set: negative regulation of platelet-derived growth factor receptor signaling pathway (GO:0010642)
